# serine protease inhibitor complex

Organism: Mus musculus
Source: Gene Ontology annotations
Aspect: cellular component
Evidence codes: IEA electronic annotation; ISO sequence orthology

A heterodimeric protein complex that contains a serine protease inhibitor and a protease; formation of the complex inhibits serine protease activity.

Genes annotated directly (3):
- Klk8 (kallikrein related-peptidase 8): part of, IEA; ISO
- Plat (plasminogen activator, tissue): part of, IEA; ISO
- Plau (plasminogen activator, urokinase): part of, IEA; ISO

Genes annotated directly: part of, ISO (6):
- Serpinb6a (serine (or cysteine) peptidase inhibitor, clade B, member 6a)
- Serpinb6b (serine (or cysteine) peptidase inhibitor, clade B, member 6b)
- Serpinb6c (serine (or cysteine) peptidase inhibitor, clade B, member 6c)
- Serpinb6d (serine (or cysteine) peptidase inhibitor, clade B, member 6d)
- Serpinb6e (serine (or cysteine) peptidase inhibitor, clade B, member 6e)
- Serpine1 (serine (or cysteine) peptidase inhibitor, clade E, member 1)

Further genes annotated to more specific terms (1):
- Serpina5 (serine (or cysteine) peptidase inhibitor, clade A, member 5)

Identifier: GO:0097180
Synonyms: serine-type endopeptidase inhibitor complex; serpin complex
Parent terms: is a protease inhibitor complex
Child terms with annotated genes: protein C inhibitor-TMPRSS7 complex (1); protein C inhibitor-TMPRSS11E complex (1); protein C inhibitor-PLAT complex (1); protein C inhibitor-PLAU complex (1); protein C inhibitor-thrombin complex (1); protein C inhibitor-KLK3 complex (1); protein C inhibitor-plasma kallikrein complex (1); protein C inhibitor-coagulation factor V complex (1); protein C inhibitor-coagulation factor Xa complex (1); protein C inhibitor-coagulation factor XI complex (1)
